# JAG1 (jagged canonical Notch ligand 1)

Organism: Homo sapiens
Source: TransmiR v3, literature

Activated microRNAs (2):
- hsa-mir-143: PMID 21685392
- hsa-mir-145: PMID 21685392
